# CFI

Organism: Homo sapiens
Source: miEAA, miRTarBase mature

microRNAs (3):
hsa-miR-181a-5p hsa-miR-26b-5p hsa-miR-335-5p
